GO term: 3-hydroxybutyrate dehydrogenase activity
Species: Danio rerio
Database: Gene Ontology annotations
Description: Catalysis of the reaction: (R)-3-hydroxybutanoate + NAD+ = acetoacetate + H+ + NADH.
Identifier: GO:0003858
Parent terms: is a oxidoreductase activity, acting on the CH-OH group of donors, NAD or NADP as acceptor
Aspect: molecular function
Evidence codes: IBA biological aspect of ancestor; IEA electronic annotation; ISS sequence or structural similarity

Genes annotated directly (1):
- bdh2 (3-hydroxybutyrate dehydrogenase 2): enables, IEA; ISS; IBA
